Organism: Mus musculus
Source: Mouse Genome Informatics, Mammalian Phenotype annotations of single-gene genotypes

Genes whose perturbation gives this phenotype (12):
- Sharpin (SHANK-associated RH domain interacting protein): Sharpin<cpdm>/Sharpin<cpdm> PMID:8774148
- Tgfb1 (transforming growth factor, beta 1): Tgfb1<tm1N>/Tgfb1<tm1N> PMID:8421714
- Tlr7 (toll-like receptor 7): Tlr7<em2Anu>/Tlr7<em2Anu> PMID:35477763; Tlr7<em2Anu>/Y PMID:35477763
- Hr (Hr, lysine demethylase and nuclear receptor corepressor): Hr<USP>/Hr<USP> PMID:7640630
- Polb (polymerase (DNA directed), beta): Polb<tm1.1Jbsw>/Polb<tm1.1Jbsw> PMID:24388753; Polb<tm1.1Jbsw>/Polb<+> PMID:24388753
- Gba1 (glucosylceramidase beta 1): Gba1<tm1Rlp>/Gba1<tm1Rlp> PMID:11994410
- Prf1 (perforin 1 (pore forming protein)): Prf1<tm1Sdz>/Prf1<tm1Sdz> PMID:15069016
- seb (seborrheic dermatitis): seb/seb PMID:7830374
- Ripk1 (receptor (TNFRSF)-interacting serine-threonine kinase 1): Ripk1<tm1Led>/Ripk1<tm1Led> PMID:9529147
- Ctsl (cathepsin L): Ctsl<nkt>/Ctsl<nkt> PMID:10199917
- Foxp3 (forkhead box P3): Foxp3<tm1.1Ayr>/Foxp3<tm1.1Ayr> PMID:17136045; Foxp3<tm3(HBEGF/GFP)Ayr>/Foxp3<tm3(HBEGF/GFP)Ayr> PMID:17136045; Foxp3<tm1.1Ayr>/Y PMID:17136045
- Tnfaip8l2 (tumor necrosis factor, alpha-induced protein 8-like 2): Tnfaip8l2<tm1Yhcn>/Tnfaip8l2<tm1Yhcn> PMID:18455983

Phenotype: lymph node inflammation
local accumulation of fluid, plasma proteins, and leukocytes in the lymph nodes
Identifier: MP:0003865
Synonyms: lymphadenitis
Parent terms: is a increased inflammatory response; is a abnormal immune organ physiology
